Organism: Danio rerio
Source: Gene Ontology annotations
Aspect: molecular function
Evidence codes: IBA biological aspect of ancestor; IEA electronic annotation

Genes annotated directly (2):
- xrn1 (5'-3' exoribonuclease 1): enables, IBA; IEA
- xrn2 (5'-3' exoribonuclease 2): enables, IEA; IBA

GO term: 5'-3' RNA exonuclease activity
Catalysis of the sequential cleavage of mononucleotides from a free 5' terminus of an RNA molecule.
Identifier: GO:0004534
Synonyms: 5'-3' exoribonuclease activity
Parent terms: is a 5'-3' exonuclease activity; is a RNA exonuclease activity, producing 5'-phosphomonoesters
